Organism: Rattus norvegicus
Source: SMPDB, Enrichment Map gene sets
Note: members projected from human orthologs

Genes (9):
- Dpys (dihydropyrimidinase)
- Aldh6a1 (aldehyde dehydrogenase 6 family, member A1)
- Abat (4-aminobutyrate aminotransferase)
- Dpyd (dihydropyrimidine dehydrogenase)
- Gad1 (glutamate decarboxylase 1)
- Cndp1 (carnosine dipeptidase 1)
- Upb1 (beta-ureidopropionase 1)
- Aoc3 (amine oxidase, copper containing 3)
- Aldh2 (aldehyde dehydrogenase 2 family member)

Pathway: Carnosinuria, Carnosinemia
Identifier: SMP0000493
